microRNA set: Atherosclerosis
Species: Rattus norvegicus
Database: miEAA, MNDR mature

microRNAs (1):
rno-miR-34c-5p
